Organism: Mus musculus
Source: Mouse Genome Informatics, Mammalian Phenotype annotations of single-gene genotypes

Genes whose perturbation gives this phenotype (23):
- Baiap3 (BAI1-associated protein 3): Baiap3<tm1Smwk>/Baiap3<tm1Smwk> PMID:23698091
- Cacna1b (calcium channel, voltage-dependent, N type, alpha 1B subunit): Cacna1b<tm1Ttan>/Cacna1b<tm1Ttan> PMID:12962913
- Cdk5r1 (cyclin dependent kinase 5, regulatory subunit 1): Cdk5r1<tm1Lht>/Cdk5r1<tm1Lht> PMID:20832057
- Chrm4 (cholinergic receptor, muscarinic 4): Chrm4<tm1Minm>/Chrm4<tm1Minm> PMID:12729838
- Clcn3 (chloride channel, voltage-sensitive 3): Clcn3<tm1Lamb>/Clcn3<tm1Lamb> PMID:12470859
- Cm (coloboma deletion region): Cm/+ PMID:8622140
- Disc1 (disrupted in schizophrenia 1): Disc1<tm1(DISC1/DISC1FP1,DISC1FP1/DISC1,DISC1)Xzho>/Disc1<+> PMID:24908665; Disc1<tm1(DISC1/DISC1FP1,DISC1FP1/DISC1,DISC1)Xzho>/Disc1<del> PMID:24908665
- Drd2 (dopamine receptor D2): Drd2<tm1Yyw>/Drd2<tm1Yyw> PMID:11069937; Drd2<tm1Yyw>/Drd2<+> PMID:12650980
- Gabra1 (gamma-aminobutyric acid type A receptor subunit alpha 1): Gabra1<tm1Rmck>/Gabra1<tm1Rmck> PMID:10816315
- Gabra5 (gamma-aminobutyric acid type A receptor subunit alpha 5): Gabra5<tm1.1Uru>/Gabra5<tm1.1Uru> PMID:12084936
- Gabrb2 (gamma-aminobutyric acid type A receptor subunit beta 2): Gabrb2<tm1.1Kwa>/Gabrb2<tm1.1Kwa> PMID:13679430
- Gm41261 (predicted gene, 41261): Gm41261<em1Geh>/Gm41261<em1Geh> PMID:38373108
- Gpr88 (G-protein coupled receptor 88): Gpr88<tm1.1(cre/GFP)Rpa>/Gpr88<tm1.1(cre/GFP)Rpa> PMID:23064379
- Gria1 (glutamate receptor, ionotropic, AMPA1 (alpha 1)): Gria1<tm1Rsp>/Gria1<tm1Rsp> PMID:11404432
- Grin1 (glutamate receptor, ionotropic, NMDA1 (zeta 1)): Grin1<Rgsc174>/Grin1<+> PMID:20345915
- Gstm1 (glutathione S-transferase, mu 1): Gstm1<tm1Gcw>/Gstm1<tm1Gcw> PMID:20178820
- Npas3 (neuronal PAS domain protein 3): Npas3<tm1Ewb>/Npas3<tm1Ewb> PMID:16190882
- Park7 (Parkinson disease (autosomal recessive, early onset) 7): Park7<tm1Dsp>/Park7<tm1Dsp> PMID:15784737
- Sh3kbp1 (SH3-domain kinase binding protein 1): Sh3kbp1<tm1Ivdi>/Sh3kbp1<tm1Ivdi> PMID:20551902
- Sipa1l1 (signal-induced proliferation-associated 1 like 1): Sipa1l1<tm1Taki>/Sipa1l1<tm1Taki> PMID:35121636
- Slc6a1 (solute carrier family 6 (neurotransmitter transporter, GABA), member 1): Slc6a1<tm1Mlit>/Slc6a1<tm1Mlit> PMID:16683252
- Slc6a3 (solute carrier family 6 (neurotransmitter transporter, dopamine), member 3): Slc6a3<tm1Rbl>/Slc6a3<tm1Rbl> PMID:25331903
- Trpm2 (transient receptor potential cation channel, subfamily M, member 2): Trpm2<tm1Yamo>/Trpm2<tm1Yamo> PMID:26311765

Further genes annotated to more specific terms (288):
A4galt, Adamts4, Adcy5, Adgrl3, Adh1, Adh7, Adora2a, Adra1b, Adra1d, Aifm1, Akap5, Akt3, Aldh2, Alg13, Alk, Amph, Anks1b, Ap3m2, Apba1, Aqp4, Arhgap32, Arx, Atp1a1, Atp1a3, Atp6v1b2,
Avpr1b, Bace1, Bhlhe40, Bloc1s3, Bsn, Cacna1a, Cacna1g, Cacna2d1, Cacna2d2, Cacnb4, Calca, Cckbr, Ccl2, Ccl3, Ccr2, Ccr5, Cd81, Cdnf, Chrm2, Chrm5, Chrna4, Chrna5, Chrna7, Chrnb2, Chrnb4,
Cit, Ckb, Cln3, Clock, Cnr1, Cntn2, Coq8a, Creb1, Crhr1, Cyfip2, Cyp1a2, Cyp2e1, Dao, Dgkb, Dlg4, Dlgap3, Dlk2, Drd1, Drd3, Drd4, Drd5, Dtnbp1, Ecpas, Efhc1, Elfn1,
Elfn2, Eml1, Eps8, Faah, Faim2, Fgf14, Fgf22, Fgf7, Fmc1, Fyn, Fzd9, Gabbr1, Gabbr2, Gabra2, Gabra4, Gabrb1, Gabrb3, Gabrd, Gabre, Gabrg2, Gal, Gdi1, Gfap, Glra1, Glra3,
Gnas, Gnaz, Gpr139, Gpr26, Gpr52, Gprasp1, Gprin3, Gria3, Gria4, Grik2, Grik5, Grk6, Grm2, Grm5, Grm7, Gsg1l, Hcn2, Hcrtr1, Hdc, Hipk2, hipr, Hltf, Hnrnph1, Homer1, Homer2,
Htr1a, Htr2c, Htr4, Htr6, Htr7, Igsf9, Il6, Impa1, Iqsec2, Jun, Kcna1, Kcna2, Kcnc2, Kcnh3, Kcnip1, Kcnj6, Kcnk2, Kcnq2, Kcnt1, Kdm1a, Kif4, Kit, Klk8, L2hgdh, Lamp5,
Letm1, Lgi1, Lhx6, Lmo4, Lmtk3, Lrrc4b, Lrrk2, Lyst, Map6, Mapk10, Mapt, Mbnl2, Mc2r, Mchr1, Mecp2, Mgll, Miat, Mir425, Mpdz, Mt3, Mto1, n-TRtct5, Nacc1, Neurod2, Nhlrc1,
Nipbl, Nos1, Nos2, Npy, Npy1r, Npy2r, Nr1d2, Nr1i2, Nr4a2, Nr4a3, Nrp2, Ntm, Oprd1, Oprk1, Oprl1, Oprm1, P2rx6, Panx1, Pcmt1, Pde11a, Pde4d, Pde8a, Pdlim5, Pdyn, Penk,
Per2, Phf6, Pianp, Plat, Plaur, Plcb1, Plcl1, Plppr5, Pnoc, Pomc, Por, Ppp1r14c, Ppp1r1b, Ppp1r9a, Ppp1r9b, Prickle1, Prickle2, Prkar2b, Prkcg, Prkn, Prlhr, Prrt2, Psmc5, Ptgs2, Ptpro,
Rbfox3, Rgs4, Rogdi, Rps6ka5, Ryr1, Ryr2, S100a10, Scn1a, Scn2b, Scn4b, Scn8a, Serpina6, Serpine2, Sez6, Shank3, Skap2, Slc10a4, Slc12a5, Slc12a6, Slc17a8, Slc18a2, Slc18a3, Slc1a2, Slc1a3, Slc25a12,
Slc29a1, Slc4a10, Slc4a3, Slc6a11, Slc6a2, Slc6a4, Slc7a8, Slc9a6, Slitrk3, Slitrk5, Sod1, Sorcs2, Stam, Syngap1, Szt1, Szt2, Taar1, Tacr1, Tamalin, Taok2, Taok3, tmgc12, tmgc20, tmgc35, tmgc43,
tmgc49, tmgc50, tmgc55, tmgc61, Trim3, Trpc5, Trpv1, Tubg1, Unc79, Upp1, Wfs1, Zbtb20, Zswim6

Phenotype: abnormal behavioral response to xenobiotic
any anomaly in the behavioral response induced by a compound foreign to living organisms, such as consumption preference, induced hyperactivity or stereotypic behavior
Identifier: MP:0009745
Synonyms: abnormal behavioral response to xenobiotics; abnormal behavioural response to xenobiotic; abnormal behavioural response to xenobiotics
Parent terms: is a abnormal behavior
Child terms with annotated genes: abnormal seizure response to pharmacological agent (147); abnormal alcohol consumption (35); preference for addictive substance (16); aversion to addictive substance (7); abnormal cocaine consumption (4); enhanced behavioral response to xenobiotic (70); impaired behavioral response to xenobiotic (85); abnormal behavioral response to addictive substance (105); abnormal behavioral response to anesthetic (12); abnormal sensitization to xenobiotic (3)
